Disease: Familial Progressive Myoclonic Epilepsy
Species: Homo sapiens
Database: DisGeNET, all sources
UMLS: C0751777
Class: Disease or Syndrome

Score 0.3 or more (17):
- CHD2 (chromodomain helicase DNA binding protein 2)
- ATN1 (atrophin 1)
- KCNC1 (potassium voltage-gated channel subfamily C member 1)
- NEU1 (neuraminidase 1)
- SERPINI1 (serpin family I member 1)
- PRNP (prion protein (Kanno blood group))
- TSC1 (TSC complex subunit 1)
- EPM2A (EPM2A glucan phosphatase, laforin)
- GOSR2 (golgi SNAP receptor complex member 2)
- CERS1 (ceramide synthase 1)
- AFG3L2 (AFG3 like matrix AAA peptidase subunit 2)
- SACS (sacsin molecular chaperone)
- CLN6 (CLN6 transmembrane ER protein)
- PRDM8 (PR/SET domain 8)
- TBC1D24 (TBC1 domain family member 24)
- LMNB2 (lamin B2)
- NHLRC1 (NHL repeat containing E3 ubiquitin protein ligase 1)
